Organism: Mus musculus
Source: Enrichr library MGI Mammalian Phenotype Level 4 2024
Set type: genes associated with a phenotype
Resource: http://www.informatics.jax.org/

Genes (35):
Adipor2, Akt2, Aqp7, Cacna1d, Col5a3, Cyb5r4, Dach1, Dnajc3, Eif2ak3, Fgf10, Glis3, Hnf1a, Hprt1, Ildr2, INS, Insl5, Insm1, Irs2, Kcnh6, Lep, Manf, Mir375, Mnx1, Neurod1, Nkx2-2,
Nkx6-1, Onecut1, Pax4, Pcsk2, Pdx1, Prf1, Rasgrf1, Sec61a1, Sstr5, Wfs1

Gene list: Decreased Pancreatic Beta Cell Number MP:0003339
